PTPN23
Homo sapiens, Harmonizome dataset Pathway Commons Protein-Protein Interactions

protein tyrosine phosphatase, non-receptor type 23.  (NCBI Entrez Gene Database, 25930)

Link: http://www.ncbi.nlm.nih.gov/gene/25930
Set type: interacting protein
Association: protein-protein associations from low-throughput or high-throughput protein-protein interaction data
Measurement: association by data aggregation

Genes (667):
AARS1, ABCE1, ACAT1, ACO2, ACP1, ACSM2B, ACSM3, ACTB, ACTC1, ACTN4, ACTR2, ACTR3, ADAMTSL4, AFDN, AIMP2, AK2, AKAP8, AKR7A2, ALDH18A1, ALDOA, ALG2, ALYREF, ANKHD1, ANKRD17, ANP32B,
ANXA1, AP2A1, AP2M1, AP2S1, APOE, APRT, ARCN1, ARF5, ARL2, ARPC3, ATAD3A, ATP5F1A, ATP5F1B, ATP5F1C, ATP5ME, ATXN2L, AURKA, BAIAP2L1, BAZ1A, BCLAF1, BLVRB, BOLA2, BUB3, BYSL, CACYBP,
CAD, CAPN1, CAPNS1, CAPRIN1, CAPZA1, CAPZB, CBL, CBX3, CCAR1, CCT2, CCT3, CCT4, CCT5, CCT6A, CCT7, CCT8, CD2AP, CDK1, CFL1, CGN, CHCHD3, CHD4, CHMP2A, CHMP4B, CIRBP,
CLIC1, CLTA, CLTC, CNBP, CNOT1, CNTRL, COASY, COIL, COPA, CORO1C, CPSF7, CPT1A, CRKL, CSE1L, CSNK1A1, CSNK2B, CTSD, CTSH, CWC15, CYCS, DARS1, DAZAP1, DBN1, DDOST, DDX1,
DDX17, DDX18, DDX21, DDX24, DDX39B, DDX3X, DDX42, DDX5, DDX50, DDX6, DECR1, DHX15, DHX16, DHX30, DIAPH1, DNAJC7, DNM2, DNMT1, DOK6, DRG1, DYNC1H1, EBNA1BP2, EDC4, EEF1B2, EEF1D,
EEF2, EFTUD2, EGFR, EIF2A, EIF2S1, EIF3A, EIF3C, EIF3D, EIF3E, EIF3I, EIF3K, EIF3L, EIF4A3, EIF4E, EIF4G1, EIF4G2, EIF4H, ELAVL1, EMD, EPN1, EPRS1, EPS15, EPS15L1, ERLIN1, ESD,
ESR1, ESR2, ESYT1, ETF1, EXOSC10, EXOSC4, FARSB, FASN, FBL, FERMT3, FKBP4, FLNA, FLNB, FLNC, FLOT1, FMR1, FSCN1, FTSJ3, FUBP1, FUBP3, FUS, FXR2, G3BP1, GALK1, GANAB,
GAPDH, GART, GCC2, GCN1, GLRX3, GMPS, GNAI3, GNB1L, GNL3, GOLGA7, GP1BB, GRAP2, GRB2, GSN, GSTK1, GSTP1, GTF2B, GTF3C2, GTF3C3, GTF3C4, GTF3C5, H1-10, H1-4, H2BC12L, H2BC13,
H3-4, H4C6, HADHA, HBA2, HBE1, HBG1, HBG2, HBZ, HEATR1, HGS, HIP1, HIP1R, HK2, HMGA1, HMGB2, HNRNPA0, HNRNPA1, HNRNPA2B1, HNRNPA3, HNRNPAB, HNRNPC, HNRNPCL1, HNRNPD, HNRNPDL, HNRNPH1,
HNRNPH2, HNRNPH3, HNRNPK, HNRNPL, HNRNPM, HNRNPR, HNRNPU, HP1BP3, HSD17B10, HSP90AA1, HSP90AB1, HSPA1B, HSPA5, HSPA8, HSPA9, HSPB1, HSPD1, HSPE1, IARS1, IGF2BP1, IGF2BP2, IGF2R, IGHG1, ILF2, IMMT,
INPPL1, IPO5, IPO7, IST1, ITGA4, ITGA5, ITSN2, KANK2, KHSRP, KIDINS220, KIF2C, KIF5B, KLC1, KLC2, KPNA2, KPNB1, KRT16, KRT19, KRT2, KRT6A, KRT8, KRT9, LACTB, LAGE3, LAMB1,
LARP1, LARS1, LAS1L, LCP2, LDHA, LGALS1, LGR4, LIMA1, LMNA, LMNB1, LONP1, LRPPRC, LRRC59, LRRK2, LSM3, LYPLA1, LYPLA2, MACF1, MACROD1, MACROH2A1, MAP4, MAPK1, MAPRE1, MARS1, MATR3,
MBNL1, MCM2, MCM4, MCM5, MCM7, MDN1, MED1, MED17, MED4, MEMO1, MIDEAS, MIF, MKI67, MLLT1, MRPL19, MRPL43, MRPS15, MRPS22, MRPS23, MRTO4, MTHFD1, MTREX, MYBBP1A, MYH13, MYH14,
MYH4, MYH7, MYH7B, MYH9, MYL6, MYLK2, MYO18A, MYO1C, MYO1D, NAA15, NAA38, NACA, NAPA, NAT10, NCOA3, NDUFA2, NDUFS1, NDUFS3, NEBL, NEFH, NKRF, NOLC1, NONO, NOP56, NQO1,
NRF1, NRIP1, NSUN2, NTPCR, NUCLEOLIN, NUDC, NUDT21, NUP155, NUP188, NUP210, NUP214, NUP93, PABPC1, PABPC4, PAFAH1B3, PAICS, PARP1, PCBP1, PCBP2, PCM1, PCMT1, PDCD10, PDCD6, PDCD6IP, PDHA1,
PELP1, PES1, PFDN2, PFKL, PFKP, PFN1, PGAM5, PHB1, PHB2, PHF5A, PHGDH, PI4KA, PICALM, PIK3R2, PIN1, PIP, PKP3, PLEC, PMVK, PNP, POLR1E, POM121, PPA1, PPIA, PPID,
PPIH, PPIL1, PPP1CA, PPP1CB, PPP1CC, PPP2R1A, PPP4R3B, PPRC1, PPT1, PRDX1, PRDX2, PRDX5, PRDX6, PRKDC, PRMT1, PRMT5, PRPF3, PRPF8, PRRC2C, PSMA1, PSMA4, PSMA7, PSMB1, PSMB2, PSMC5,
PSMC6, PSMD11, PSMD12, PSMD13, PSMD2, PSMD3, PSMD9, PSME3, PTBP1, PTCD3, PTGES3, PTK2, PTPN11, PUM1, PURA, PURB, PWP1, PYCR1, QARS, QKI, RAB10, RAB35, RAC1, RAC2, RACK1,
RAN, RANBP1, RAP1B, RAP2B, RARS1, RAVER1, RBM10, RBM14, RBM28, RBM3, RBM4, RBMX, RCC1, RCC2, RFC1, RFC2, RFC4, RIMS2, RPA1, RPL10, RPL10A, RPL11, RPL12, RPL13, RPL13A,
RPL15, RPL17, RPL18, RPL18A, RPL19, RPL21, RPL22, RPL23, RPL23A, RPL26, RPL29, RPL3, RPL30, RPL31, RPL32, RPL35, RPL36AL, RPL38, RPL4, RPL5, RPL6, RPL7, RPL7A, RPLP0, RPN1,
RPS11, RPS13, RPS14, RPS15A, RPS16, RPS17, RPS18, RPS19, RPS2, RPS20, RPS21, RPS23, RPS24, RPS25, RPS26, RPS27, RPS27L, RPS28, RPS3, RPS3A, RPS4X, RPS5, RPS6, RPS7, RPS9,
RPSA, RRP1, RRP12, RRP1B, RSL1D1, RUVBL2, S100A7, S100A8, SAR1B, SARS1, SART3, SCAP, SCRIB, SDCBP, SDHA, SDHB, SEC24C, SEC31A, SEMG2, SENP3, SEPTIN7, SF1, SF3B3, SFPQ, SH3GL2,
SHROOM3, SLC25A5, SLC2A1, SLIRP, SMARCA4, SMARCA5, SMCHD1, SMN2, SND1, SNRNP200, SNRNP70, SNRPD1, SNRPD2, SNRPD3, SNRPF, SNX3, SPOUT1, SPTBN1, SPTBN2, SRC, SRI, SRM, SRP14, SRP9, SRRM2,
SRSF1, SRSF6, SRSF9, SSRP1, STAM2, STAT5B, STAU1, STIP1, STK31, STMN1, STOM, STON2, SURF6, SYK, SYNCRIP, TAGLN2, TARDBP, TARS1, TBC1D15, TCERG1, TCP1, TFAM, TIAL1, TMPO, TNPO1,
TOMM34, TOP1, TOP2A, TPR, TRAP1, TSG101, TTC21B, TTC9C, TTLL12, TUBB, TUBB4B, TUBB6, TUBG1, TUFM, TXN, TYMS, U2AF2, UBA52, UBAP2L, UBC, UBE2M, UBE2NL, UBL5, UBN1, UBR3,
UBR4, UCK2, UPF1, USP8, UTP18, VAMP8, VAPA, VARS1, VASP, VCAM1, VCL, VCP, VDAC1, VDAC2, VIM, VMAC, VPS26A, VPS35, VPS41, VTA1, WDR18, WDR36, WNK4, XPO1, XPO5,
XRCC5, XRCC6, YARS1, YBX1, YES1, YTHDF2, YWHAB, YWHAE, YWHAZ, ZC3H18, ZC3HAV1, ZFP91, ZFR, ZNF512B, ZNF638, ZSWIM9, ZYX
